# MTA2

Organism: Homo sapiens
Source: Enrichr library Enrichr Submissions TF-Gene Coocurrence
Set type: genes that most often occur with a transcription factor in gene lists submitted by users
Resource: http://amp.pharm.mssm.edu/Enrichr

Genes (299):
ACLY, ACTB, ACTG1, ACTN1, ACTN4, AHNAK, ALDOA, ANXA2, ARHGDIA, ARHGEF2, ARID1A, ATP1A1, ATP2A2, ATP5F1B, AURKB, BAZ1B, BHLHE40, BRD2, CALR, CAPRIN1, CCND1, CCT2, CCT3, CCT4, CCT5,
CCT6A, CCT7, CCT8, CDC20, CDK1, CDK4, CDKN1A, CELSR1, CFL1, CHD4, CLTC, CORO1C, CSE1L, CSTB, CTDSP2, CTNNB1, CTPS1, DDB1, DDIT4, DDOST, DDR2, DDX17, DDX21, DDX39A, DDX3X,
DDX5, DEK, DHX15, DHX9, DNAJA1, DNMT1, DNPEP, DYNC1H1, EEF1A1, EEF1G, EEF2, EFTUD2, EGR1, EHD1, EIF3A, EIF3B, EIF3D, EIF4A1, EIF4A3, EIF4G1, EIF5A, ELAVL1, ENO1, EPRS1, EWSR1,
EZH2, EZR, FANCA, FASN, FBL, FEN1, FLNA, FLNB, FOS, FSCN1, FUBP1, FUS, G3BP1, GANAB, GAPDH, GATAD2A, GNAI2, GPI, GTF2I, GTPBP4, H2AX, HCFC1, HDAC1, HDAC2, HDGF,
HHAT, HMGA1, HMGB1, HMGB2, HNRNPA1, HNRNPA2B1, HNRNPAB, HNRNPC, HNRNPD, HNRNPF, HNRNPH1, HNRNPK, HNRNPL, HNRNPM, HNRNPR, HNRNPU, HNRNPUL1, HOOK1, HOOK2, HSP90AA1, HSP90AB1, HSP90B1, HSPA4, HSPA5, HSPA8,
HSPA9, HSPB1, HSPD1, HSPH1, ILF2, ILF3, IMPDH2, IRF2BP2, ITM2C, JUN, JUNB, KDM1A, KHDRBS1, KHSRP, KPNA2, KPNB1, LASP1, LBR, LDHA, LMNA, LMNB1, LRIG1, MARCKSL1, MAT2A, MATR3,
MCM2, MCM3, MCM4, MCM5, MCM6, MCM7, MDC1, MKI67, MLF2, MRPS12, MRPS7, MSH6, MSN, MTA1, MYBBP1A, MYC, MYH9, NAP1L1, NASP, NCOA3, NOLC1, NONO, NOP2, NOP56, NOP58,
NPM1, NUCLEOLIN, NUMA1, P4HB, PA2G4, PABPC1, PARP1, PCBP1, PCBP2, PCNA, PFN1, PGD, PHB2, PHGDH, PITRM1, PKM, PKN1, PLEC, POLR1B, POLR1G, POLR2A, PPM1G, PPP1CA, PPP2R1A, PRDX1,
PRKCSH, PRKDC, PRMT1, PRNP, PRPF19, PRPF8, PSMC3, PSMD2, PSMD3, PTBP1, PTMA, PUF60, PXDN, RACK1, RAN, RANGAP1, RBBP4, RBBP7, RBM14, RBM39, RCC1, RCC2, RPLP0, RPS14, RPS16,
RPS19, RPS2, RPS3, RPS6, RPS9, RRM2, RUVBL1, RUVBL2, SERBP1, SET, SF1, SF3B1, SF3B2, SF3B3, SFPQ, SIN3A, SLC1A5, SLC3A2, SMARCA4, SMARCA5, SMARCC1, SMARCC2, SMC1A, SMC3, SNRNP200,
SNRPA, SNRPB, SPTAN1, SQSTM1, SRCAP, SRRM2, SRRT, SRSF1, SRSF11, SRSF2, SRSF3, SRSF6, SRSF7, SSRP1, STAT1, STAT3, STIP1, SYNCRIP, TAGLN2, TCP1, TFRC, THRAP3, TLN1, TMPO, TOP2A,
TPI1, TRA2B, TRAF3, TRIM28, TUBA1B, TUBA1C, TUBB, TUBB4B, U2AF2, UBA1, UBC, UBTF, UHRF1, VARS1, VCP, VIM, XPO1, XRCC5, XRCC6, YBX1, YWHAE, YWHAG, YWHAQ, YWHAZ
